microRNA set: GO0005513 detection of calcium ion
Species: Mus musculus
Database: miEAA, miRWalk GO mature

microRNAs (4):
mmu-let-7b-5p, mmu-miR-17-5p, mmu-miR-425-5p, mmu-miR-758-3p
